meiotic spindle
Xenopus laevis, Gene Ontology annotations

A spindle that forms as part of meiosis. Several proteins, such as budding yeast Spo21p, fission yeast Spo2 and Spo13, and C. elegans mei-1, localize specifically to the meiotic spindle and are absent from the mitotic spindle.

Identifier: GO:0072687
Parent terms: is a spindle
Aspect: cellular component
Evidence codes: ISS sequence or structural similarity

Genes annotated directly (1):
- ska3.L (spindle and kinetochore associated complex subunit 3 L homeolog): located in, ISS
